Factor: Tcea1 (transcription elongation factor A (SII) 1)
Species: Mus musculus
Database: ChIP-Atlas target genes
Method: ChIP-seq peaks within 1 kb of the transcription start site, averaged over public experiments; at most 1,000 genes are listed

Genes ranked by mean peak score (1000):
H3f3b, Arrdc2, Arl6ip1, Srsf7, Nabp1, Btg1, Sertad1, Polr2a, Acly, Eif4g2, H2ax, Sfpq, H2az1, Nufip2, Tra2b, Ing1, Hspa5, Txnip, H4f16, Ubb, Eapp, Ifrd1, Pik3r3, Gadd45b, Wiz,
Rps12, H2bc4, H2ac6, Uchl1, Tfrc, Hnrnph1, Ints6, Rpl3, Rpl12, Lrsam1, Nucleolin, Pnp, Ncoa4, Grcc10, Taf13, Ube2s, Tex14, Calm2, Pitrm1, Top1, Arl4d, Srsf2, Mfsd11, Sumf2, Btbd10,
Ptma, Atf2, Prdx1, Pcna, Ddx3x, Upf3a, Mrpl1, H2ac19, H2ac18, Gm3667, Sod1, H3c6, Ccnyl1, Ddx21, 1810009A15Rik, G3bp2, Hnrnpa2b1, Hmgb2, Cbx3, Cdkn1a, H4c12, Ftl1, Mob1b, Polr3d, Kpna2,
Spry4, Polg2, Med21, Atf7ip2, Gm10406, Hspa8, Atp1b2, Rpl5, Calr, Rgs9bp, Ankrd27, 2610042L04Rik, Ier2, Smc3, Npm1, Mcl1, Sh3bp4, Slc25a39, Slbp, Rfesd, Zbtb37, Tra2a, Poldip3, Snapc5, Rps29,
Nop58, Herc4, Ap1g1, Cenpa, Tial1, Ppia, Actb, Vps25, Aplp2, Tmsb4x, Tcta, Rhoa, Xrcc2, Ubn2, Ndufs1, Eef1b2, Abcb1b, Taf1d, Eif4a1, Bkgd, Mt2, Traf7, Taco1, H4c18, Luc7l,
Rsrp1, Pcmtd1, Zfp960, Rbm34, Gm3752, Sap18b, Sap18, Slc9a1, Mat2a, Ankrd11, Vamp1, Rsbn1l, Eef1a1, Ctsl, Oat, Rplp0, Chordc1, Cep295, Tubgcp5, Rps28, Rpl15, Nkiras1, Ndufa7, Eloc, Tubb4b,
Itpr1, Cabyr, Srsf3, Dcp1a, Clta, Mrpl28, Anp32e, Klf5, Styxl1, Mdh2, Zc3h10, Selenot, Actr3, Smarca5, Gm3739, Klhl20, Zc3h11a, Zbed6, Pbrm1, Kat6a, Topors, Tzmp1, Hnrnpf, Slc1a5, Rps3a1,
Bclaf1, Ywhaq, Dnajb9, Ube2t, Set, Nudt15, Paxip1, Parp6, Hmgcs1, Snrpe, Thumpd3, Rpl37a, Arf2, Hspb1, Wsb1, Rack1, Ccn2, Pym1, Kat7, H3c3, Drg2, C2cd4b, Trip4, Pdcl, Canx,
Spc25, Hspa1b, Asmt, Ndufa12, Hsp90aa1, Bub1b, Rps9, Rfx7, L1td1, 4833420G17Rik, Uspl1, Rpl41, Rpl23, Pabpc1, Gfpt2, Sde2, Pggt1b, Opa1, Lrrc28, H2ac25, Gtf2b, Gm51425, Dbr1, Lsm14a, Tollip,
Rps24, Rbm14, Gm21992, Ccng1, Utf1, Sec61g, Rsrc2, Kntc1, Gosr1, Garin5a, Emc10, Tcte3, Psmf1, Dynlt2a2, Ermardl1, Dynlt2a3, Maml1, Impa2, Zfp36l1, Cks2, Tuba4a, Slc3a2, Tuba1a, Tex9, Tex19.1,
Mrm3, Mnt, Glul, Glod4, Cdk5rap1, Ube2d3, Ttc41, Sdhaf3, Ppm1g, Msh4, Mphosph9, Hsp90b1, H2bc8, H2ac8, Etfrf1, Dnai7, 4833439L19Rik, Mtrfr, Sp1, Sephs2, Rps16, Trmt11, Gemin6, Wdr74, Smg5,
Jarid2, Zfp948, Vrk1, Tubb2b, Saysd1, Bcas2, 2410002F23Rik, Zfp33b, Rmi1, Morf4l2, Hnrnpk, Ccnb1, Baiap2, Mrpl20, Edc4, Wipi2, Slc25a36, Rpl29, Hmgb1, Hexim1, Ddit4, Csde1, 4930447C04Rik, Zfp998, Spp1,
Dctn6, Mak16, Ipo7, Ahcy, Top2a, Rfx3, Ppp1r10, Mrps18b, Ccdc93, Tsen34, Rplp1, Mboat7, Junb, Gm5165, Nucks1, Jam2, Hk2, Gm38396, Fos, Sft2d3, Serinc3, Hspa1l, Hspa1a, Hnrnpab, Amdhd2,
Zfp936, Polr3b, Katna1, Gm2237, Gabpb2, Cisd2, Btg2, Amd2, Amd1, Rbmxl2, Mrpl44, Med23, H3c15, H3c14, Gpx4, Gpx1, Zfp11, Tomm34, Kctd5, Actr2, Ubac2, Thoc1, Prdm10, Lsm2, H1f3,
Gtf2f1, Ctdsp2, Topbp1, Rsf1, Jpt1, Fbxo48, Cox18, Ccdc57, Amn1, Aamdc, Snu13, Slc31a1, Rps4x, Prpsap2, Fkbp15, Dtwd2, Clcn3, Sub1, Srsf5, Serinc1, Nopchap1, Morc2a, Adgrv1, Zfp97, Tsc22d1,
Parl, Mlh1, Epm2aip1, Ddb1, Cirbp, Cdk13, Zc3h13, Tspyl1, Nxf1, Hsp90ab1, H4c14, Cox7c, Ccdc15, Atp5mc1, Zfp719, Slmap, Sf3b1, Nid2, Gls, Ergic2, Zfyve26, Rad51b, Gspt1, Sack1d, Exoc3,
Slc4a11, Retsat, Rbm15, Ppcdc, Pik3ca, Hnrnpc, Gtf2h2, Elmod3, Zfp622, Timm23, Ptcd2, Prpf40a, Ppih, Parg, Mrps27, Ints13, Fgfr1op2, Cox8a, Arl6ip6, Zfp59, Nodal, Cenpe, Cand1, Abi1, Zfp760,
Vamp4, Relch, Pign, Msh3, Dhfr, Arl15, Trh, Tmem126b, Tbx3, Strada, Psmb2, Pgrmc1, Mrps31, Mpp7, Ddx18, Zfp874b, Them4, Nat10, Gsto1, Fut10, Fam162a, Mix23, Tcea1, Rbm12b2, Ndufa5,
Kdm5b, Asb15, Slc2a1, Rps7, Rnf168, Plcb4, Nsun6, Eif2s1, Cited2, Cdk7, Atp6v1d, Arl5b, Akr1b1, Zic3, Usp8, Tmsb10, Tmem161b, Plag1, Fam8a1, Esco2, Tpx2, Dcun1d5, Ckb, Cep55, Cdv3,
Add1, Bacc1, Zswim3, Prorsd1, H2bc12, H2ac12, Cdk1, Bms1, Acot8, Ift56, Ppil3, Nsfl1c, Nif3l1, Ndufc2, Klf6, Zfp268, Scaper, Pabpc4, Gk5, Gadd45a, BC005537, Arc, Tstd2, Tmem209, Ssmem1,
Ppp1r3c, Nup58, Ndufs3, Ncbp1, Kbtbd4, Ier5, Grpel2, Calu, Bzw1, Bcl2l11, Zfp267, Slc30a6, Mrpl30, Mitd1, Ctc1, Atp6v1e1, Syn3, Sp3, Setd4, Rabl3, Prpf38a, Phip, Orc1, Morf4l1, Ldah,
Kansl1, Gtf2e1, Commd2, B3galnt2, Slc16a10, Rps2, Ppp1r15a, Plekha4, Ccnt1, Aldoa, Trak2, Tbc1d19, Rpl27, Rbm39, Rab18, Pnpla3, Oaz1, Mtcp1, Kpna4, Hook1, H4c4, Gapdh, Cmc4, Brcc3, Bex1,
Asxl1, Zfp944, Zfp758, Zfc3h1, Xrcc6, Thap2, Rps27a, Rad50, Ppp1r8, Pot1a, Nme1, Myo9b, Hjurp, Haus8, Flvcr1, Eif3e, Desi1, Clhc1, Cdc5l, A730008H23Rik, Txlng, Tubd1, Spdl1, Snrpb2, Rps6kb1,
Rnf32, Psmc2, Nol10, Ercc6l2, Adpgk, Ube4a, Tmem229a, Rps20, Bud13, Abcc5, Zfp638, Zcchc7, Wdr75, Tsga10, Tefm, H1f2, Ccnf, Tle4, Socs3, Snrpd3, Rtkn2, Rps6, Psmd5, Prcp, Pigm,
Mettl16, Itfg2, Gucd1, Dstn, Ddias, Trmt1l, Timm9, Swt1, Palb2, Naa35, Map3k3, Ilf2, H4c3, Gmps, Dnttip2, Dctn5, Aggf1, 2700049A03Rik, 1110004F10Rik, Vps11, Trmt10a, Sox4, Smndc1, Sec13, Rbm26,
Mttp, Mtg1, Mrpl22, Herc1, Hdac4, Gldc, Flna, Fdft1, Etfbkmt, Cop1, Tubb3, Tecr, Srgap2, Rpusd2, Ppm1d, Polr2b, Parp2, Nup153, Noa1, Mrpl48, Gm45871, Fam72a, Bub1, Atp7b, Asph,
Alg11, Zfp959, Sugct, Rrp15, Ppid, Npas4, Mplkip, Gm3005, Elf3, Cdc42se2, Ahctf1, Acp6, Abl1, Zfp984, Tuba1b, Sf3a3, Chuk, Cfap298, Tmem41b, Srsf10, Sqstm1, Rps13, Rad54l, Saxo6, Hells,
A130010J15Rik, Zfp945, Zfp600, Zdhhc5, Tasor2, Rbm25, Polr1b, Msra, H4c9, H4c1, Gid8, Dnajc1, Dido1, Csrp2, Capn7, Pex3, Mnat1, Esd, Chmp5, Cdc37l1, Cd81, Ccnc, Ccnb1ip1, Bag1, Appbp2,
Adat2, Zscan21, Zcchc10, Wdr36, Swi5, Sigmar1, Shmt1, Rrm1, Psph, Prrg2, Pigc, Pdcd11, Nosip, Ndufaf3, Lamp2, Golga2, Dock9, Commd9, Cct6a, Caap1, Atp5mk, 4930558K02Rik, Zc3h6, Stx18, Scpep1,
Rrm2b, Ptp4a1, Gins1, Ankhd1, Zfp930, Ufsp1, Ppig, Plcxd2, Mdm2, Idi1, H2bc22, H2ac22, Glce, Eif2s2, Vegfc, Rpain, Prdx3, Mrps17, Mettl21a, Itpkc, Eea1, Cox7a2, Bex4, Zfp512, Sycp3,
Rex2, Rab3gap1, Pwwp2a, Nasp, Mtmr4, Map3k7, Ier3, Gm2956, Epha2, Eif1, Ddx52, Cfl1, Btbd8, Ap3s2, Aaas, Zfp981, Setd3, Gtf3c6, Cep85, Ccnk, Tmem97, Terf2ip, Rtn4, Rps3, Rnf44,
Pkd2, Mrpl16, Kars1, Insig2, Gm13286, Dnmt1, Phaf1, Cenpt, Azin1, Zscan12, Vma12, Rbbp7, Poldip2, H2bc13, H2ac13, Chchd2, Ccdc66, Zfp706, Tiparp, Rps27rt, Rpl8, Rbm3, Rab13, Pspc1, Plekhf2,
Nsa2, Khdc4, Hsd17b7, Hnrnpm, H2bc24, H2bc23, H2ac24, H2ac23, Zfp1001, Gfm2, Asah1, Smim30, Zfp961, Sdhaf2, Rnf169, Nqo1, Nktr, Kcnk5, Hars2, Hars1, H2bc15, H2ac15, Fbxw11, Fancd2, Fam43a,
Emc3, Dnajb14, Cpsf7, Asf1a, Zfp51, Ttc1, Timmdc1, Pars2, Mybbp1a, Mtdh, Med1, Mapre1, Ggct, F11r, Ddx11, Asf1b, Ybey, Uqcrh, Trim23, Trappc13, Tkt, Tank, Srp14, Snrpc, Shld3,
Rsl1d1, Rps23, Ralbp1, Psmb7, Pdcd2l, Micu1, Slc71a2, Mcm3ap, Mbip, Lrrc41, Gpr19, Fam98a, E4f1, Ccnl2, Ccdc174, Zfp207, Tmx3, Srp68, Pwp1, Polr2d, Mettl3, Jade1, Gtpbp10, Ghitm, Fancl,
Eef1akmt1, Agpat5, Ermardl2, Hapstr1, Zcchc9, Tango6, Stam, Slc25a5, Rpl22l1, Oma1, H4c8, Gm10033, Dus4l, Cog5, Ascc2, Stx16, Selenok, Rnd1, Pigh, Ncapd2, Mrpl51, Lmbr1, Ippk, Hmox1, Ep400,
Ccdc91, Zfp991, Zfp346, Slc39a6, Rpl34-ps1, Rpl34, Rbm27, Ptpn12, Nol11, Mtr, Icam1, Hltf, Ermard, Elp2, Cmc2, Cltc, Chek1, Cenpn, Zscan22, Zfp985, Uhrf2, Stip1, Srsf1, Snrnp27, Sgo2a,
Rraga, Rps5, Rps19bp1, Rprd2, Poln, Mrpl39, Mettl9, Haus3, H1f5, Dgat1, Washc2, Tgfbrap1, Taok1, Snrnp70, Psma1, Ppwd1, Phf10, Med17, Golm2, Dph5, Cenpk, BC052040, AI597479, Timm21, Sh3glb1,
Sass6, Rpl7l1, Pus10, Pkm, Noct, Mrps21, H4c11, Fbxo15, Faf1, Eno1, Dguok, Creld1, 5730455P16Rik, Zfp977, Uros, Timm17a, Rad1, Oxsm, Mbtps1, H2-K1, Dhodh, Cenpc1, Cdk17, Brix1, Bccip,
Zbtb26, Tomm7, Snapc1, Rps15a, Rabgap1, Psmd6, Psmc5, Mtif2, Hagh, Galk2, Ftsj3, Fahd1, Diaph3, Cops2, Ciao3, Ccn1, Zmat5, Zfp7, Xrn2, Uqcr10, Sco1, Pif1, Msantd4, Gtpbp4, Dnpep
